# NPAS2 (neuronal PAS domain protein 2)

Organism: Homo sapiens
Source: ChEA3, Enrichr query co-occurrence library
Content: the 300 genes that most often appear with the factor in gene lists submitted for enrichment analysis

Co-occurring genes (298):
BHLHE40, PXDN, EGR1, BMAL1, NCOA3, CDKN1A, SERPINB8, AURKB, PMEPA1, DLEC1, MRTFA, LPAR1, DUSP6, HOOK2, CCN2, THBS1, FOS, SGK1, SERPINE1, LRIG1, IGFBP3, FOSL2, NT5E, CD44, EGR2,
EPAS1, PTGS2, PHLDA1, SERPINE2, TINAGL1, PTP4A3, JUN, DDIT4, KLF4, CACNA1A, DDR2, FN1, SOX9, CCND1, DUSP12, EGFR, TNC, SMAD3, NDRG1, PLXND1, PCDHB16, ATF3, IGFBP5, TGM2, EMP1,
MLF2, DHRS3, DUSP4, NR4A1, IRS2, CCN1, CELSR1, ERRFI1, NRP1, FBXO32, FST, PDK4, NFIA, BCL6, GDF15, NFIL3, LMO7, FHL2, CNTN1, NELL2, HBEGF, MICAL2, DUSP5, SLC7A11, RORA,
IL1R1, VSIG2, PRNP, MGLL, INHBA, HHAT, NGEF, PLXNA2, VEGFA, ENC1, PLPPR3, NR4A2, NAV2, HOOK1, RUNX1, JAG1, ABCA1, COL1A1, ANGPTL4, CYP1B1, ITPR1, CXCL10, PLK2, VCAN, TNS1,
RGS2, KCNMA1, DPYSL2, TIMP3, ITGA6, MAFB, COL5A1, LGALS3, BHLHE41, JUNB, CADPS2, RGS4, KLF9, CXXC1, ADAMTS1, GADD45B, IGFBP4, ARL4C, ID2, IER3, PGAP3, TGFBI, ID4, CAMK2N1, SOX4,
FLNB, CHD6, NR1D1, FANCA, TGFBR2, PDE10A, EGR3, SULF2, KLF6, NEDD4L, ATXN1, MYC, ETV5, CEBPD, PLCB1, NIBAN1, EGLN3, ACTN1, ST3GAL1, MET, TXNIP, TRAF3, GPNMB, FMO4, SEMA3C,
GC, LOX, NR2F2, LPL, PRKCSH, ARID5B, ZFP36L1, ITGA2, TGFB2, EPHA4, HTRA1, FAT1, SOCS2, GRB10, MEF2C, AHNAK, CCND2, DST, ATP2B4, DCLK1, PDPK1, EFNB2, OSMR, MT2A, PLAU,
PDZD2, PRSS23, SOCS3, SDC4, ANK1, PKN1, POLR2D, ZBTB16, IRS1, PXMP2, CFH, FOXP1, COL4A2, EPHX1, KIAA1217, FBN1, COL5A2, STAT1, LOXL2, ICAM1, ANK3, CITED2, NFIX, ALCAM, THBS2,
EFNA5, LAMB3, PIK3R1, NPPC, NR4A3, PPARG, SYNPO, PDE4B, CHEK2, STC2, MAFF, PAEP, PER2, ID3, GADD45A, VLDLR, BMP2, COL6A1, ANXA1, DNPEP, SPRY2, NFIC, CREB3L1, COL12A1, RHOB,
GATD3, LGALSL, TBC1D8, CD55, TRIB1, LTBP1, LIF, CRIM1, MYOF, CTDSP2, EDN1, CLU, PPARGC1A, SORBS2, SYNE1, STC1, FOSL1, SULF1, IFIT3, CCL2, ITGB3, SLC4A4, CLDN1, PCDH7, C3,
MLPH, HIVEP2, LAMC2, GASK1B, PDGFC, PDE4D, DAPK1, PLAT, TIMP1, ITGA5, NREP, PLA2G4A, SEMA3A, AHR, ITM2C, MME, EPHA2, ADAM19, BTG2, SFRP1, KLF10, PID1, MKI67, MELTF, WNT5A,
PLPP3, KLF5, ABCC3, FOXO1, NR1D2, YPEL2, PFKP, PDE2A, CAV1, BCL2, FKBP5, POLR1G, CDH13, IGFBP7, NEDD9, MYLK, MYO1B, PER3, COL4A1, CDH11, NFIB, LIMCH1, ADM
